# AATK human kinase ARCHS4 coexpression

Organism: Homo sapiens
Source: Enrichr library ARCHS4 Kinases Coexp
Set type: genes whose expression correlates most with the named gene across public RNA-seq samples
Resource: http://amp.pharm.mssm.edu/archs4

Genes (299):
ABR, ABTB1, AC255361.1, ACAP3, ADAM11, ADCY1, ADGRB2, ADORA1, AGAP2, AGAP3, AIFM3, AK5, ANKRD24, APBB1, APLP1, ARHGDIG, ARHGEF25, ARHGEF4, ARNT2, ASPHD1, ASPNAT, ATP1A2, ATP1A3, ATP1B2, ATP2B2,
ATP2B3, ATXN7L3, B3GAT1, BCAS1, BRSK1, BRSK2, BSN, CA11, CABP1, CACNG7, CADM3, CADM4, CALM1, CALM3, CALY, CAMK2A, CAMK2B, CAMKK1, CAMKK2, CAMTA2, CARNS1, CASKIN1, CBLN3, CBX7, CCK,
CDH22, CDK18, CEND1, CERCAM, CERS1, CHD5, CHN1, CHRM1, CLIP2, CLIP3, CLSTN1, CLSTN3, CNDP1, CNP, CNTNAP1, CNTNAP4, CPLX1, CPLX2, CRTC1, DAAM2, DBNDD2, DDN, DGKZ, DIRAS2, DLG4,
DLGAP1, DMTN, DNAJB2, DNAJC6, DNM1, EFHD1, EPB41L3, ERMN, FA2H, FAIM2, FAM131B, FAM163B, FAM168A, FAM219A, FBXO2, FBXO41, FGF1, FOXO4, GABARAPL1, GABBR1, GABRA1, GABRA6, GABRD, GAS7, GDF1,
GDI1, GFAP, GIT1, GJC2, GLUL, GNAO1, GPR162, GPRC5B, GRIN1, GRIN2C, GRM4, HAPLN2, HAPLN4, HCN2, HPCA, HPCAL1, HPCAL4, HTR5A, IDS, IGSF8, IQSEC1, IQSEC2, IQSEC3, ITPK1, ITPKB,
JPH3, JPH4, KBTBD11, KCNA1, KCNA2, KCNAB2, KCNC1, KCNC3, KCNH3, KCNJ10, KCNJ4, KCNJ9, KCNQ2, KCNS1, KCNT1, KCTD2, KIAA0513, KIF1A, KIF5A, KIFC2, KLC2, KNDC1, LCNL1, LGI3, LHPP,
LMTK3, LYNX1, MAG, MAP1A, MAP3K10, MAP6D1, MAPK8IP1, MAPK8IP2, MAPK8IP3, MAPRE3, MAPT, MBP, MCF2L, MGAT3, MINK1, MOBP, MOG, MT-ND3, MT3, MTSS2, MTURN, MYRF, NACC2, NAP1L2, NAPB,
NCDN, NCS1, NDRG2, NDRG4, NGEF, NPTX1, NPTXR, NRGN, NRXN2, NXPH3, NYAP1, OLFM1, OPALIN, PACS2, PACSIN1, PANX2, PAQR6, PDZD4, PHF24, PHYHIP, PI4KA, PIP5K1C, PKD1, PLEKHB1, PLEKHH1,
PLEKHM2, PLP1, PLXNB3, PNMA3, PNMA8B, PPFIA4, PPP1R9B, PPP2R2C, PPP2R5B, PPP3R1, PRKAR1B, PRKCZ, PRR18, PRRT1, PRRT2, PSD, PTGDS, QDPR, RAB11FIP4, RAB3A, RAB6B, RALGDS, RAP1GAP, RAPGEF4, RAPGEF5,
RASGRF1, RASSF2, RBFOX1, RIMS3, RP5-1187M17.10, RPH3A, RUNDC3A, SCAMP5, SCN1B, SCN2B, SEC14L5, SEPTIN4, SEPTIN5, SEPTIN8, SH3GL2, SIRPA, SLC12A5, SLC17A7, SLC22A17, SLC25A23, SLC6A17, SLC6A7, SLC8A2, SNAP25, SNAP91,
SNCB, SNPH, SPARCL1, SPOCK2, SPRYD3, SPTBN4, SRCIN1, STMN3, STX1B, STXBP1, SULT4A1, SV2A, SV2B, SYN1, SYN2, SYNGR1, SYP, SYT1, TCEAL6, TECPR2, TEF, THRA, TLE5, TMEM130, TMEM151A,
TMEM151B, TMEM178A, TMEM235, TMEM278, TMEM59L, TNK2, TOLLIP, TOM1L2, TP53INP2, TPPP, TSC22D4, TTBK1, TTYH2, TUBB4A, UNC13A, UNC5A, VAMP2, VSNL1, VXN, WBP2, YPEL3, ZER1, ZFYVE28, ZNF365
